Ltf
Mus musculus, miEAA, miRTarBase mature

microRNAs (11):
- mmu-miR-466d-5p
- mmu-miR-466f
- mmu-miR-466f-5p
- mmu-miR-466h-5p
- mmu-miR-466i-5p
- mmu-miR-466j
- mmu-miR-466k
- mmu-miR-466m-5p
- mmu-miR-466n-5p
- mmu-miR-466q
- mmu-miR-669m-5p
